GO term: iodide transmembrane transport
Species: Mus musculus
Database: Gene Ontology annotations
Description: The process in which iodide is transported across a membrane.
Identifier: GO:1904200
Parent terms: is a iodide transport; is a monoatomic anion transmembrane transport
Aspect: biological process
Evidence codes: IBA biological aspect of ancestor; IEA electronic annotation; ISO sequence orthology; ISS sequence or structural similarity

Genes annotated directly (2):
- Slc5a5 (solute carrier family 5 (sodium iodide symporter), member 5): involved in, IBA; ISO
- Slc5a6 (solute carrier family 5 (sodium-dependent vitamin transporter), member 6): involved in, ISS; IEA; ISO
